Organism: Homo sapiens
Source: Harmonizome dataset PANTHER Pathways
Set type: pathway
Association: protein-pathway associations from curated pathways
Measurement: association by literature curation

Genes (185):
ACTA1, ACTA2, ACTB, ACTBL2, ACTC1, ACTG1, ACTG2, ADCY2, ADCY5, ADCY6, AKT1, AKT2, AKT3, ALOX12, ALOX15, ALOX5AP, ARPC1A, ARPC1B, ARPC2, ARPC3, ARPC5, ARPC5L, C5AR1, CAMK2A, CAMK2D,
CASK, CCL11, CCL13, CCL18, CCL2, CCL20, CCL21, CCL22, CCL26, CCL27, CCL3, CCL5, CCL7, CCL8, CCR1, CCR10, CCR2, CCR3, CCR4, CCR5, CCR6, CCR7, CCR8, CCR9, CCRL2,
CDC42, CHUK, COL12A1, COL14A1, COL20A1, COL6A1, COL6A2, COL6A3, CX3CL1, CX3CR1, CXCL10, CXCL8, CXCR1, CXCR2, CXCR3, CXCR4, CXCR5, CXCR6, FPR1, FPR3, GNA11, GNA14, GNA15, GNAI1, GNAI2,
GNAI3, GNAO1, GNAQ, GNB3, GNG10, GNG12, GNG2, GNG3, GNG4, GNG5, GNG7, GNG8, GRAP, GRK6, IFNAR1, IFNG, IKBKB, IL2, INPPL1, ITGAL, ITGB1, ITGB7, ITPR1, ITPR2, ITPR3,
JAK2, JUN, JUNB, JUND, KRAS, LTB4R2, MAPK1, MAPK3, MYH1, MYH10, MYH11, MYH13, MYH14, MYH2, MYH3, MYH4, MYH6, MYH7, MYH7B, MYH8, MYH9, MYLK, MYLK2, MYLK3, MYO3A,
MYO3B, NFAT5, NFATC1, NFATC2, NFATC3, NFATC4, NFKB2, NRAS, PAK1, PAK2, PAK3, PAK4, PAK5, PAK6, PDPK1, PF4, PF4V1, PIK3CA, PIK3CB, PIK3CD, PIK3CG, PLA2G4A, PLCB1, PLCB2, PLCB3,
PLCB4, PLCG1, PLCG2, PREX1, PRKACA, PRKACB, PRKACG, PRKCB, PRKCE, PRKCZ, PRKX, PTEN, PTGS1, PTGS2, PTK2B, RAC1, RAF1, RELA, RELB, RGS13, RGS4, RHOA, RHOC, ROCK1, RRAS,
SHC1, SOCS4, SOCS5, SOCS6, SOCS7, SOS1, STAT3, VAV1, VWF, XCR1

Gene list: Inflammation mediated by chemokine and cytokine signaling pathway
Link: http://www.pantherdb.org/pathway/pathDetail.do?clsAccession=P00031
